Transcription factor: AGL85 (AT1G54760)
Species: Arabidopsis thaliana
Database: AGRIS AtRegNet

Confirmed direct targets, activated (1):
CESA4
